Organism: Homo sapiens
Source: miEAA, miRPathDB GO Biological process mature

microRNAs (2):
hsa-miR-125b-5p hsa-miR-342-5p

microRNA set: hormone biosynthetic process
